# Emanuel syndrome

Organism: Homo sapiens
Source: DisGeNET, all sources
Class: Disease or Syndrome

Score below 0.1, mostly text-mined (6):
TBX1, DGCR, GRM8, RANBP1, ZNF74, MFRP

UMLS: C1836929
